# yxi-operon iModulon

Organism: Bacillus subtilis 168
Source: iModulonDB, dataset modulome
Method: independent component analysis of an RNA expression compendium
Expression variance explained: 0.58%

Member genes:
- yxiM (BSU_39120): unknown [Amino acid transport and metabolism]
- yxzI (BSU_39129): unknown
- yxzJ (BSU_39139): unknown
- yxiK (BSU_39140): unknown
- yxiJ (BSU_39150): unknown [Function unknown]
- yxiI (BSU_39160): unknown [Function unknown]
- yxzG (BSU_39170): unknown [Function unknown]
- yxiH (BSU_39180): unknown
- yxiG (BSU_39190): unknown [Function unknown]
- yxzC (BSU_39200): unknown [Function unknown]
- yxiF (BSU_39210): unknown [Function unknown]

Category: Other
